Organism: Homo sapiens
Source: singleCellBase
Tissue: Multiple tissues

Markers, PMID 32103181 (1):
- MZB1 (marginal zone B and B1 cell specific protein)

Markers, PMID 32351704 (13):
- CDC20 (cell division cycle 20)
- CKS2 (CDC28 protein kinase regulatory subunit 2)
- DUT (deoxyuridine triphosphatase)
- H4C3 (H4 clustered histone 3)
- KP2
- MKI67 (marker of proliferation Ki-67)
- PCLAF (PCNA clamp associated factor)
- PTTG1 (PTTG1 regulator of sister chromatid separation, securin)
- RRM2 (ribonucleotide reductase regulatory subunit M2)
- TOP2A (DNA topoisomerase II alpha)
- TUBB4B (tubulin beta 4B class IVb)
- UBE2C (ubiquitin conjugating enzyme E2 C)
- UBE2S (ubiquitin conjugating enzyme E2 S)

Markers, PMID 32351704 (4):
DPEP1, IGHA2, IGKC, JCHAIN

Markers, PMID 32351704 (9):
SLC1A5, PSAT1, SLC3A2, HERPUD1, WARS1, HSPA5, EIF4EBP1, MTHFD2, EIF1

Markers, PMID 32351704 (4):
IGLL1 IGLL5 SDC1 SSR4

Cell type: Plasma cells, Multiple tissues
Subtypes: PB; PC; C3-PC; C4-PC
Papers: Peripheral T cell expansion predicts tumour infiltration and clinical response | Single-cell RNA sequencing reveals the heterogeneity of liver-resident immune cells in Human
